Organism: Mus musculus
Source: MSigDB 2026.2.Mm, Mammalian Phenotype Ontology

Members (6):
- Edn1 (endothelin 1)
- Edn2 (endothelin 2)
- Ednrb (endothelin receptor type B)
- Gpr4 (G protein-coupled receptor 4)
- Ryr1 (ryanodine receptor 1, skeletal muscle)
- Slc4a4 (solute carrier family 4 (anion exchanger), member 4)

Set: MP_HYPERCAPNIA
elevated concentration of CO2 in the blood, alveoli or other tissues resulting in the increased pressure of this component of body gases
Exact source: MP:0002318
